Relations of Homo sapiens SHANK1 in MSigDB transcription factor motif sets, through Pathway Commons

SHANK1 has its expression controlled by HOXA4; HSF1; HSF2; MAZ; MEF2A; MYOD1; NKX2-1; RFX1; SMAD3; SPZ1; TCF3.